Organism: Rattus norvegicus
Source: Alliance of Genome Resources disease annotations
Evidence codes: IEA electronic annotation

Associated genes (2):
- Gfi1b (growth factor independent 1B transcriptional repressor): implicated via orthology, IEA based on GFI1B (Hsa)
- Nbeal2 (neurobeachin-like 2): implicated via orthology, IEA based on NBEAL2 (Hsa), Nbeal2 (Mmu)

Disease: gray platelet syndrome
A blood platelet disease characterized by selective deficiency in the number and contents of platelet alpha-granules, macrothrombocytopenia, enlarged platelets, myelofibrosis, splenomegaly, and increased bleeding time that has material basis in homozygous or compound heterozygous mutation in the NBEAL2 gene on chromosome 3p21.
Identifier: DOID:0111044
Synonyms: BDPLT4; GPS; gray platelet syndromes; grey platelet syndrome; grey platelet syndromes; platelet alpha-granule deficiency
Parent terms: is a autosomal recessive disease; is a blood platelet disease; is a syndrome; is a Inherited Blood Coagulation Disease
